T10 vertebral cartilage condensation
Mus musculus, Alliance of Genome Resources curated wild-type expression

Identifier: EMAPA:19378
Parent terms: is a thoracic vertebral cartilage condensation
Aspect: anatomical structure

Genes expressed here (13):
- Hoxa5 (homeobox A5): (TS19, RNA in situ) PMID:8625838; (TS20, RNA in situ) PMID:9603431; 1 more
- Hoxb3 (homeobox B3): (TS19, RNA in situ) PMID:8625838
- Hoxc5 (homeobox C5): (TS19, RNA in situ) PMID:8625838; (TS20, RNA in situ) PMID:1976088
- Pax1 (paired box 1): (TS20, RNA in situ) PMID:8625838
- Hoxd4 (homeobox D4): (TS19, RNA in situ) PMID:8625838
- Hoxb4 (homeobox B4): (TS19, RNA in situ) PMID:8625838
- Hoxd8 (homeobox D8): (TS20, RNA in situ) PMID:1982431
- Hoxc6 (homeobox C6): (TS19, RNA in situ) PMID:8625838
- Hoxa7 (homeobox A7): (TS19, RNA in situ) PMID:8625838
- Hoxb6 (homeobox B6): (TS19, RNA in situ) PMID:8104549; (TS19, RNA in situ) PMID:8625838
- Hoxb5 (homeobox B5): (TS19, RNA in situ) PMID:8625838
- Hoxb8 (homeobox B8): (TS19, RNA in situ) PMID:8625838
- Hoxc8 (homeobox C8): (TS21, RNA in situ) PMID:1723949; (TS20, RNA in situ) PMID:2575552; 2 more
